hydrolase activity, acting on carbon-nitrogen (but not peptide) bonds, in linear amidines
Xenopus tropicalis, Gene Ontology annotations

Catalysis of the hydrolysis of any non-peptide carbon-nitrogen bond in a linear amidine, a compound of the form R-C(=NH)-NH2.

Identifier: GO:0016813
Parent terms: is a hydrolase activity, acting on carbon-nitrogen (but not peptide) bonds
Child terms with annotated genes: allantoicase activity (1); arginase activity (2); protein-arginine deiminase activity (5); agmatinase activity (2); dimethylargininase activity (2); guanidinobutyrase activity (2)
Aspect: molecular function
Evidence codes: IEA electronic annotation

Genes annotated directly: enables, IEA (4):
arg1 agmat.2 agmat arg2

Further genes annotated to more specific terms (8):
- allc (allantoicase)
- ddah1 (dimethylarginine dimethylaminohydrolase 1)
- ddah2 (DDAH family member 2, ADMA-independent)
- LOC105946182 (protein-arginine deiminase type-1-like)
- LOC116412329
- LOC116412400 (protein-arginine deiminase type-1-like)
- padi1 (protein-arginine deiminase type-1)
- padi2 (peptidyl arginine deiminase 2)
